Organism: Caenorhabditis elegans
Source: Gene Ontology annotations
Aspect: molecular function
Evidence codes: IBA biological aspect of ancestor; IEA electronic annotation

Genes annotated directly (3):
- C11D2.4 (Queuosine 5'-phosphate N-glycosylase/hydrolase): enables, IEA
- tgt-1 (Queuine tRNA-ribosyltransferase catalytic subunit): enables, IEA; IBA
- tgt-2 (Queuine tRNA-ribosyltransferase accessory subunit 2): enables, IEA

GO term: tRNA-guanosine(34) queuine transglycosylase activity
Catalysis of the reaction: guanosine34 in tRNA + queuine = guanine + queuosine34 in tRNA.
Identifier: GO:0008479
Synonyms: eTGT; queuine tRNA-ribosyltransferase; queuine(34) transfer ribonucleate ribosyltransferase; tRNA-guanosine(34) queuine transglycosylase
Parent terms: is a pentosyltransferase activity; is a catalytic activity, acting on a tRNA
